GO term: glycerophospholipid flippase activity
Species: Arabidopsis thaliana
Database: Gene Ontology annotations
Description: Catalysis of the movement of a glycerophospholipid from the exoplasmic to the cytosolic leaflet of a membrane, using energy from the hydrolysis of ATP.
Identifier: GO:0140333
Synonyms: glycerophospholipid flippase activity (exoplasmic to cytosolic leaflet)
Parent terms: is a flippase activity
Aspect: molecular function
Evidence codes: IDA direct assay

Genes annotated directly (1):
- AT3G25610 (ATPase E1-E2 type family protein / haloacid dehalogenase-like hydrolase family protein): enables, IDA PMID:26212235
